Ppargc1b (peroxisome proliferative activated receptor, gamma, coactivator 1 beta)
Mus musculus, ChIP-Atlas target genes

Method: ChIP-seq peaks within 1 kb of the transcription start site, averaged over public experiments; at most 1,000 genes are listed

Genes ranked by mean peak score (1000):
Pxn, Iscu, Ccr1l1, Tctn3, Entpd1, Fmnl3, Trappc3, Tnfaip3, Xtbd1, Irak2, Hjurp, A730008H23Rik, Ninj2, Slc36a1, Comtd1, Vav2, Dpep2, Nme1, Faap20, Pepf, Slc39a13, Gpcpd1, Ahcyl1, Slc16a11, Diaph1,
Katnbl1, Cirbp, Abr, Mrpl17, Tinf2, Rab32, Tesk1, Rac3, Traf5, Tomm40l, Tpm1, Gmcl1, Dhx8, Get4, Lsm2, Gins4, Rab3gap2, Apmap, Ccin, Bcl2l1, Apoa2, Med4, Coq2, A630001G21Rik, Foxs1,
Txnl4a, Naa12, Fam220a, Mertk, Vps18, Ciao3, Mlf2, Alkbh7, Sh3glb1, Dctpp1, Chd9, Ptpre, Zswim7, Ttc19, Vta1, Ubr4, Mcoln1, Ppard, Dhx34, Dynlt2b, Ankrd39, Pdrg1, Rpl3, Mpp7, Hook2,
Snx18, Selenom, Tgfb3, Atg101, Fitm2, Ddx41, Poc1a, Uqcrc1, Lsm4, Bcas2, Amz2, Clpx, Olfml3, Diras2, Nceh1, Dcxr, Catip, Dtx4, Scgb1c1, Atp6v0d1, Zfp638, Rab35, Mis18a, Tnfrsf21, Tmed2,
Rfc2, Srrm1, Snrpc, Pex10, Calhm5, Tsfm, Hsd3b7, Unk, Odc1, Sppl2b, Lsm7, Utp15, Ankra2, Gnptab, Gstm1, Spg11, Thbs1, Gorasp2, Sh3bp5, Cstdc2, Ago2, Atp5mc2, Faf2, Get1, Frg1,
Mcm5, Mapk14, Rpl38, Npr1, Megf8, C1rb, Cdkl4, Xpo5, Polh, Napa, Copg1, Nat10, Stxbp3, Mical2, Dpf2, Vps11, Prkrip1, Ubxn1, Sdha, Ccdc127, Tnnt3, Dip2b, Pomt1, Med13, Tedc1,
Denr, Cd300lf, Actn4, Sae1, Man1b1, Ehmt1, Mterf1a, Rapgef1, Med11, Syt8, Mrs2, Best1, Mrpl45, Rab37, Tmem220, Myof, Plxna1, Lair1, Egr2, Mterf1b, Rnf150, Zcwpw1, Tlr1, Gale, Pilrb1,
Ifnar1, Sprtn, Exoc8, Mvd, Nes, Spata20, Tmem65, Scap, Ddx24, Stk4, Nup107, Pafah2, Flt3l, Prpf3, Spg7, Psma2, Mrpl32, Wdr18, Rapgef6, Ccdc83, Wipi2, Cpsf1, Pop7, Zc3h14, Flnb,
Thap12, Sugp2, Armc6, Zfp719, Ccl24, Plekhg2, Trio, Dhx16, Crtc1, Sulf2, Tmx1, Ttll1, Supt4a, Snrpe, Nemp1, 2310033P09Rik, Ltbp2, Nelfcd, Vps29, Rad9b, Leng8, Gnpda1, Dynlt2a2, Dynlt2a3, Cox18,
Tmcc2, Ephb3, Cnnm2, BC003965, Tubd1, Rps6kb1, Wdr45b, Snai1, Mapkap1, Ddx20, Kifc1, Aopep, Sumf2, Mrpl49, Fau, Cnot8, Psmc4, Vapb, Rdm1, Pou2f1, Lamtor3, Sik2, Specc1l, Oma1, Preb,
Rbm17, Tesmin, Timm22, Sh3gl1, Lyrm7, Tbc1d15, Pip5k1a, Map4k1, Eif3k, Nup54, Tmed4, Fignl1, Pds5b, Pelo, Ppa1, Xpc, Lsm3, Nudt15, Abca1, Mtch2, Arl8b, Dapk1, Ramp1, Nckipsd, Mmaa,
Syf2, Morc3, C1rl, Polr2e, Atf6, Tcte3, Cc2d1a, Brme1, Fam98a, Tsc22d1, Fblim1, Sys1, Ccs, Ccdc87, Pitpnb, Ints11, Cptp, Ptk2, Gpn3, Fam216a, Lig4, Slc18a1, Atp6v1b2, Itpkb, Map2k7,
Alcam, Sp2, Plekho2, Pagr1a, Smim14, Csnk1a1, Ccser2, Zc3h18, Tdrd7, Uqcr11, Tmem87b, Inpp5k, Cox5a, Tmem41b, Ndel1, Ubac2, Rad21, Alkbh5, Tmem250, Brap, Acad10, Ints2, Mlst8, Kifap3, Palb2,
Dctn5, Zxdc, Prr14l, Sppl3, Slc3a2, Opa1, Epg5, Atp6v1e1, Rbm4b, Uqcc2, S100a3, Scamp3, Upf1, Ndufv1, Ppih, Mafb, Kifc5b, Kctd13, Cog6, Ccdc93, Med6, Gosr1, Tchp, Vdac3, Dvl1,
Rabif, Pttg1ip, Adprs, Upk2, Cox5b, Ints13, Fgfr1op2, Sdad1, Mcfd2, Ermardl1, Abcf3, Ago1, Lrrc8a, Nup50, Clec12a, Acad12, Zc3h8, Alg8, Cdpf1, Hsp90aa1, Ndufb10, Amigo3, Edn1, Ap4e1, Afmid,
Kif3a, Tax1bp1, Ndufa10, Dhx37, Irf9, Tm9sf2, Dusp23, Spns1, Nomo1, Rffl, Atg16l1, Riok1, Cage1, Gfod2, Rock1, Rhog, Olfm1, Tollip, Stk38, Snap23, Wdr43, Picalm, Cst3, Ccdc171, Slc35e3,
Mepce, Chmp7, Tmem158, Rnf149, Scrib, Cdk5rap3, Serac1, Gtf2h5, Ahcyl2, Fntb, Chid1, Tmem120b, Mocs2, Hmgb2, Htra2, Arpc2, Psma4, AY074887, Dtx3l, Klhdc9, Tbc1d7, Prelid3b, Gtf2f2, Pts, Mypop,
Cc2d1b, Tmem116, Uvssa, Pip5k1c, Trappc8, Dync1li1, Cops8, Cyth1, Mrpl11, Eif3a, Fam227b, Dtwd1, Sft2d1, Ermard, Erlin2, Kbtbd7, Ranbp3, Or10aa1, Hoga1, Rtn3, Azin1, Amdhd2, Herc4, Spag9, Hp1bp3,
Arpc1a, Gss, Exosc5, Bckdha, Abi1, Slc25a32, Dcaf13, Ppil4, Selenot, Pou2f2, Tmem106b, Erp29, Cplane2, Rpl23, Zfp213, Fabp12, Chmp6, Tmx3, Clec4a2, Tmem219, Tcta, Rhoa, Alyref2, Becn1, Anln,
Matcap2, Lsm11, Tlr4, Gtpbp4, Mapkapk5, Taf1a, Psmd9, Atad3a, Slc25a38, Nop2, Itgb1bp1, Cpsf3, Psmg1, Mcrip1, Slc16a6, Arsg, Ermardl2, Prmt3, Atf7ip, Polr2j, Alg1, Zmym6, Pik3cg, Ifit3b, Glipr1l3,
Rad23a, Ap5z1, Tmem170b, Slc35b1, Dyrk1b, Cdk9, Ralgapb, Ndufa6, Clec4a1, Sirpa, Rnf7, Gtf3c6, Ddx47, Rps15, Gm5544, Irgq, Ikzf5, Acadsb, Gmfb, Tubg1, Stx12, Retreg3, Cdk17, Znhit1, Plod3,
Mbd3, Gm10634, Samd9l, Mrpl22, Git2, Rae1, Park7, Wrap53, Trp53, Wdfy2, Haus6, Ubxn7, Ipo9, Bax, B9d1, Usp36, Tomm7, Taf7, Ppp1cb, Atg5, C1qc, Rab3ip, Khdrbs1, Creg2, Eapp,
Atxn7l1, Ccnt2, Yeats4, Sdhc, Mpz, Tdp2, Rpl5, Acot13, Dgkz, Rab5if, Chmp2a, Elof1, Runx1, Eif2s2, Eps15l1, Rfxank, Mef2bl, Borcs8, Babam2, Cdc20b, Psma6, Mctp1, Abhd10, Aaas, Slc17a8,
Ilrun, Tdp1, Ndrg3, Vezt, Fgd6, Grb2, Tmcc1, Ccdc167, Clk4, BC049762, Ndufa13, Clec2d, Hint3, Zc3h15, Vars2, Plk2, Ylpm1, Gbp7, Apbb2, Rps12, Coxfa4l3, Slc25a51, Rsl1d1, Psmd3, Hnrnpm,
Ankrd44, Med23, Birc5, Polr2b, Noa1, Lilrb4b, Atp2c1, Rmc1, Rhot1, Gm13285, Ppp4r3b, Wdsub1, Katna1, Gtf3a, Cnot4, Cog2, Zbtb49, Lyar, Cpt2, Polr3e, Tomm20, Sun2, Rbks, Ndufaf5, Esf1,
Pabir1, Eif2s1, Atp6v1d, Slc15a3, Maz, Asmt, Nlrp1b, Ferry3, Uspl1, Stim2, Washc2, Sipa1l2, Birc2, 2310061I04Rik, Yipf2, Timm29, Mnd1, Timcc, Acp1, Slx9, Rad54b, Cdt1, Pold1, Myl6b, Tmem106c,
Tgm2, Tmem19, Copb2, Smarca4, Rad23b, H3c15, H3c14, Atxn3, Tmtc2, Cab39, Slc35b2, Msra, Mbd1, Map3k2, Hinfp, Casp8, Mrpl39, Snrnp70, Anapc10, Abce1, Myl12a, Actr3, Med26, Syt17, Ppfia1,
Piezo1, Lrrk1, Ccdc110, Cyren, Slc35a5, Mthfsd, Atg3, Setdb1, Ost4, Skap2, Fam120b, N4bp2l2, Nob1, Cep295, Wfdc17, Ints7, Dtl, Dlgap4, Pgcka1, Dnajb9, Rad9a, Nup133, Hspa1l, Hspa1a, Ppdpf,
Orc4, Mbd5, Ppp2ca, Ptcd1, Cpsf4, Polr1f, Mrpl38, Cd300ld3, Pira2, Ehd1, Tfg, Clec4a3, Samhd1, Tbc1d10c, Ppp1ca, Ccl2, Npc1, Mycbp, Nadk, Dipk1a, Dedd2, Irf2, Stx7, Efcab11, Ppp4c,
Dnajc25, Tmem229b, Pithd1, Tbcb, Polr2i, Asnsd1, Asdurf, Ccl3, Atp5me, Usp22, Sde2, Zfp696, Cd164, Smg9, Gatd1, Cbl, Prickle4, Frs3, Dusp6, Rfesd, Lca5l, Eri1, Pkd2l2, Ifit2, Uba1,
Ift46, Ifi204, Hsd17b14, Sgta, Hgs, Arl16, Tssk6, Hsdl2, Polr2h, Dtwd2, Mtpap, Usp8, Dmpk, Taf1c, Wbp2, Med18, Aatf, Ppwd1, Ep400, Cenpk, Btbd7, Mrps14, Dnajc13, Zbtb43, Stat6,
Pira1, Trim47, Wdr5, Brd10, Sap18b, Sap18, Phf7, Bap1, Ssna1, Ccnt1, Ccdc107, Anapc2, Atrn, Thop1, Pdcd6ip, Trex1, Ilf3, Kremen1, Gars1, Bcl6b, Atg4d, Gpr19, Phlpp1, Hnrnph1, Zfp655,
Mga, Ppif, Epn1, Usp38, Mex3d, Mtrex, Dhx29, Exoc7, Pgam1, C1ra, Ube2q1, Lsm14b, Trappc2b, Oser1, Abhd13, Nip7, Cog8, Sbno2, Entpd6, Paxx, Rnf43, Mettl22, Synj1, Sass6, Ifitm6,
Parl, Cdc34, Gtf2f1, Fh1, Lrig2, Ddx42, Cdk4, Ccdc47, Ccar1, Sec24c, Rtf1, Cox6a1, Senp8, Myo9a, Pcgf1, Poc5, Lsr, Fam187b, Arf6, Vps33a, Gpatch2l, Ptgr2, Phb2, Npat, Emg1,
Atm, Mib1, Heatr5b, Gpatch11, Chrac1, Sart1, Arhgap39, Dusp5, Rad51d, Mybbp1a, Gstm6, Clptm1, Naa35, Ube2v1, Arpc5l, Mettl25b, Isg20l2, Sdhaf4, Nek4, Akap8, Sgo1, Ms4a7, Slc37a4, Thumpd3, Garin5a,
Emc10, P4ha1, Ncaph, Csrp1, Bbs5, Tmem191, Ubn2, Msl3l2, Ttll12, Heatr1, Egln2, Zfp35, Sdf4, Dcaf12, B3galt6, Retsat, Elmod3, Nsun6, Xrcc1, Med17, Coro1b, Med28, Rnf111, Gask1b, Cfap97,
Slc29a3, P4hb, Lin54, Zfp408, Eif4h, Nckap1l, Atp6v1f, Tnrc6b, Dennd6a, Gtf3c1, Katnip, Aebp2, Strada, Unc50, Prc1, Coa5, Btbd8, Spty2d1, Rab1a, Akap13, Tmed3, Dact3, Ilkap, Cxcr4, Dnttip1,
Rhof, Zbtb21, Arl5b, Rtn4rl1, Hsd17b6, Plekhf2, Mtdh, Hsdl1, Dnaaf1, Cluh, Ccdc62, Ppp6r1, Dnajc8, Atp5if1, Susd6, Xpo6, Pdcd7, Ube2l6, Tigd5, Rhoq, Mtg2, Eef1d, Cdc42ep2, Pofut2, Rab5a,
Phospho2, Cfap210, Faap100, Pwp2, Smc3, Utp25, Dohh, Bbs2, Cplane1, Senp3, Parp6, Ptpn12, Sik1, Rsrc2, Kntc1, Eif5a, Map2k1, Atat1, Xpo1, Mfhas1, Yipf5, Hexim1, Tent2, Trim34a, Rab1b,
Pcgf3, Rpl7l1, Zbed4, Cox17, 9930111J21Rik2, Trp53bp2, Apc, Dusp13, Mtmr6, Gatd3a, B230219D22Rik, Trappc3l, Xkr8, Nedd4l, Tbk1, Rabgef1, Surf6, Akt2, A130010J15Rik, Dnlz, Cmtr1, Chmp3, Slc17a5, Sufu, Aftph
